Organism: Homo sapiens
Source: ChEA3 tissue library, other lower GI
Content: genes co-expressed with the factor in samples of this tissue

Co-expressed genes (300):
RSPO4, CTSL3P, PDE4DIPP1, COL22A1, IGHV3-33-2, MYLKP1, HOXC10, MAGEA6, RPL36P19, HAND1, CTSLP8, RP11-513O17.1, CLU, ISCA1P3, RP11-747H12.3, CACNG4, AC006022.4, GAGE12F, GAGE12G, PALD1, LGI2, ANKRD30BP1, AGFG2, CH17-262O2.1, EPHA4,
IGLV3-16, GFY, NPY, LY6H, GPR20, RP11-642E20.3, ADRA2B, TAFA1, ADGRA1, MYH13, AMPD3, KIT, NKX3-2, RP11-178H8.3, CTSL, IGHV3-29, OR7A15P, OR7A1P, SPRY4, IGKV2D-23, ANKS1A, AC152010.1, EDN3, CYCSP49, NPBWR1,
PDE4C, FAM90A5, MAGEA3, PLVAP, RP11-1252D15.1, ANXA3, GLP2R, DCHS2, AC012512.1, TRAV8-5, IGHVIII-44, SRIP2, MAGEA4, ANO1, ATP2A3, PTH2, RP4-771M4.2, KRTAP4-1, NTRK2, NOX3, EPCIP, NFASC, DKK2, PCDHB8, PRKAR2B,
PCDHA14, RIT2, PRKCQ, GSX1, ZNF885P, FGF3, CD300A, PDLIM1P2, PDE2A, KCNA6, SIGLEC30P, MTND3P20, UBE2QL1, AC004987.9, WI2-2334D6.1, SPANXC, ADD2, KCNJ12, OSR1, UGT2A3P7, INMT, AC092162.2, GPR52, TAFA4, OR2L13,
RP11-218E15.1, FAM90A13, TRIM6-TRIM34, RP5-1121H13.1, SLC23A2, CA2, FGL2, RAB6B, USP40, GRPR, AFAP1L2, IBA57, APLP2, AC019185.2, NOTUM, GABRA4, TRAV8-4, CH507-216K13.1, BARX1, DPP10, TMPRSS11E, DOCK3, ETV1, RP11-776K3.1, GH1,
PPBP, KRTAP22-2, CLDN5, CCZ1B, PCDH10, DPEP3, RP11-169D4.3, NPR3, CYP3A52P, RP11-281B1.2, CARD17P, RP11-468N14.4, PROKR2, CARD11, FGF21, TRAV18, COL4A4, CFH, PABPC1L2B, AC007387.2, CTXN3, CTB-158E9.2, CYCSP6, RP11-123C21.1, EPHA3,
KCTD12, RP11-162P23.2, AC079741.2, FGF19, HPCAL4, RP11-328P23.2, IGF2, CALY, CTD-3187F8.6, IGKV6D-41, CRHR2, RCAN2, CCZ1, LYRM2, SPOPL, KRT6B, BCHE, RP11-642E20.2, CIT, KERA, STK17A, AHCYL2, RP11-618I10.2, DSCR4, MAGEA12,
AC011513.3, PFKM, BHMT2, DPP3P2, GABRB1, ERVV-2, RP11-494K3.2, HIPK2, ABLIM2, BP-2171C21.5, CTC-490E21.13, VAV2, PHKA1, ABCC4, LCE1C, PEDS1-UBE2V1, AC254944.1, RNF112, TRBV5-8, COL13A1, HMGA1P5, STK32B, RASSF2, APLP1, ADAMTS7P3,
SH3RF3, PIK3CG, GHR, LA16C-349E11.1, HLF, CEACAM5, ELOVL6, DUX4L35, CEACAM6, SCARA3, ITGB1P1, ITPK1, PGAM4P1, SYTL2, PGAM1P7, UGT2A2, AF228730.8, PTGIS, SYS1-DBNDD2, RP11-548K12.4, PCDHA1, PPP1R10P1, PNMA8A, DNAJB5, ANGPTL6,
PROM1, TMOD1, GOT2, ZIC5, OR13K1P, SKAP2, PLXDC1, CPE, RP11-66N11.6, GPI, NINL, NEK6, HSPA9, STIM2, APP, CTD-2012J19.2, MAGEA2B, FOXF1, RP11-125O5.2, RP11-698E18.1, SSTR5, RPL7AP64, IFNA22P, RP11-728C8.1, TPSG1,
PF4, CSGALNACT1, GFOD1, IGHV1-45, LL22NC03-24A12.9, COL4A3, KRT6A, SALL4P2, FNBP1, AC104650.1, RP11-415I12.2, ADAD1, UGT1A6, RPS12P21, RP5-1022E24.6, LINC00328-2P, BCL2, SPOCK2, RP11-50D9.4, SNRPBP1, MAPRE1, LSM12P1, GDNF, OR2T11, CXCL12,
ARPC2, MAP1B, FGFRL1, VWA2, MAGEC1, ABCA3, OGDHL, CTC-429P9.4, HOXC13, AKAIN1, NUMB, COL9A1, RNPS1P1, ADGRE2, ABLIM1, SRSF8, ITGA10, CDKN2A, CRIPTOP7, FAM90A15, LMO2, KANK2, SP8, PTPRN2, LRCH1

Transcription factor: HOXC12 (homeobox C12)
